Organism: Homo sapiens
Source: Enrichr library Virus-Host PPI P-HIPSTer 2020
Set type: human proteins that interact, or are predicted to interact, with a virus or viral protein
Resource: http://phipster.org/

Genes (21):
- ATM (ATM serine/threonine kinase)
- BRCA1 (BRCA1 DNA repair associated)
- CBX5 (chromobox 5)
- CDK2 (cyclin dependent kinase 2)
- CSNK2A1 (casein kinase 2 alpha 1)
- ELAVL1 (ELAV like RNA binding protein 1)
- ESR1 (estrogen receptor 1)
- GRB2 (growth factor receptor bound protein 2)
- PFAS (phosphoribosylformylglycinamidine synthase)
- SFN (stratifin)
- SRC (SRC proto-oncogene, non-receptor tyrosine kinase)
- STAT1 (signal transducer and activator of transcription 1)
- STAT3 (signal transducer and activator of transcription 3)
- TRIB3 (tribbles pseudokinase 3)
- UQCRC1 (ubiquinol-cytochrome c reductase core protein 1)
- YWHAB (tyrosine 3-monooxygenase/tryptophan 5-monooxygenase activation protein beta)
- YWHAE (tyrosine 3-monooxygenase/tryptophan 5-monooxygenase activation protein epsilon)
- YWHAG (tyrosine 3-monooxygenase/tryptophan 5-monooxygenase activation protein gamma)
- YWHAH (tyrosine 3-monooxygenase/tryptophan 5-monooxygenase activation protein eta)
- YWHAQ (tyrosine 3-monooxygenase/tryptophan 5-monooxygenase activation protein theta)
- YWHAZ (tyrosine 3-monooxygenase/tryptophan 5-monooxygenase activation protein zeta)

Gene set: Ectromelia virus ERPV putative metalloprotease
